type II transforming growth factor beta receptor binding
Bos taurus, Gene Ontology annotations

Binding to a type II transforming growth factor beta receptor.

Identifier: GO:0005114
Synonyms: TGF-beta type II binding; transforming growth factor beta receptor type II binding; type II TGF-beta binding
Parent terms: is a transforming growth factor beta receptor binding
Aspect: molecular function
Evidence codes: IBA biological aspect of ancestor; IEA electronic annotation; ISS sequence or structural similarity

Genes annotated directly (6):
- AMH (anti-Mullerian hormone): enables, IEA; ISS
- ENG (endoglin): enables, IEA
- TGFB2 (transforming growth factor beta 2): enables, ISS
- TGFBR3 (transforming growth factor beta receptor 3): enables, IEA
- TGFB1 (transforming growth factor beta 1): enables, IEA; ISS
- LRG1 (leucine rich alpha-2-glycoprotein 1): enables, IBA
